Uta stansburiana: curated Gene Ontology annotations
Source: UniProt-GOA
Evidence codes: ISS sequence or structural similarity

absorption of visible light (biological process, GO:0016038)
- Q1L4C4 (Rhodopsin): involved in, ISS

light absorption (biological process, GO:0016037)
- Q1L4C4: involved in, ISS
